Heterotaxy Syndrome
Homo sapiens, DisGeNET, curated associations

UMLS: C3178805
Class: Disease or Syndrome

Associated genes (8):
- ACVR2B (activin A receptor type 2B): score 0.70; CTD, GENOMICS_ENGLAND; 1 papers
- MMP21 (matrix metallopeptidase 21): score 0.60; CTD; 1 papers
- ZIC3 (Zic family zinc finger 3): score 0.52; GENOMICS_ENGLAND; 0 papers
- LEFTY2 (left-right determination factor 2): score 0.50; CTD, GENOMICS_ENGLAND; 1 papers
- GDF1 (growth differentiation factor 1): score 0.40; CTD; 0 papers
- NODAL (nodal growth differentiation factor): score 0.40; GENOMICS_ENGLAND; 1 papers
- CRELD1 (CRELD disulfide isomerase 1): score 0.31; GENOMICS_ENGLAND; 0 papers
- CRIPTO (cripto, EGF-CFC family member): score 0.30; CTD; 1 papers
